Gene list: Immune reponse to smallpox (secreted IFN-alpha)
Species: Homo sapiens
Database: Harmonizome dataset GWAS Catalog SNP-Phenotype Associations
Link: https://www.ebi.ac.uk/gwas/search?query=Immune reponse to smallpox (secreted IFN-alpha)
Set type: phenotype
Association: gene-phenotype associations by manual GWAS curation
Measurement: genetic association by data aggregation from genome-wide association and other genetic association studies

Genes (20):
- DNAAF10 (dynein axonemal assembly factor 10)
- ZNF827 (zinc finger protein 827)
- MNAT1 (MNAT1 component of CDK activating kinase)
- MAMLD1 (mastermind like domain containing 1)
- TIMELESS (timeless circadian regulator)
- KCND3 (potassium voltage-gated channel subfamily D member 3)
- COL4A4 (collagen type IV alpha 4 chain)
- RAB14 (RAB14, member RAS oncogene family)
- PHEX (phosphate regulating endopeptidase X-linked)
- CNTRL (centriolin)
- LPP (LIM domain containing preferred translocation partner in lipoma)
- PTCHD1 (patched domain containing 1)
- DIP2C (DIP2 acetate--CoA ligase C (putative))
- LTBP1 (latent transforming growth factor beta binding protein 1)
- TENM1 (teneurin transmembrane protein 1)
- ATP8A1 (ATPase phospholipid transporting 8A1)
- LINC00381 (long intergenic non-protein coding RNA 381)
- UBE2D2 (ubiquitin conjugating enzyme E2 D2)
- SGK1 (serum/glucocorticoid regulated kinase 1)
- DAPK1 (death associated protein kinase 1)
